Organism: Homo sapiens
Source: miEAA, NPInter precursor

microRNAs (1):
- hsa-mir-6766

microRNA set: SRPK2
